filopodium tip
Danio rerio, Gene Ontology annotations

The end of a filopodium distal to the body of the cell.

Identifier: GO:0032433
Parent terms: is a cellular anatomical structure; part of filopodium
Aspect: cellular component
Evidence codes: IBA biological aspect of ancestor; IEA electronic annotation; ISS sequence or structural similarity

Genes annotated directly (4):
- abitram (actin binding transcription modulator): is active in, IBA | located in, ISS
- myo3a (myosin IIIA): located in, IEA
- osbpl3b (oxysterol binding protein-like 3b): located in, IEA
- osbpl3a (oxysterol binding protein-like 3a): located in, IEA
